Organism: Mus musculus
Source: miEAA, miRTarBase mature

microRNAs (1):
- mmu-miR-136-5p

microRNA set: Bcan
